GO term: phosphoribosylformylglycinamidine cyclo-ligase activity
Species: Mus musculus
Database: Gene Ontology annotations
Description: Catalysis of the reaction: 2-(formamido)-N(1)-(5-phospho-D-ribosyl)acetamidine + ATP = 5-amino-1-(5-phospho-D-ribosyl)imidazole + ADP + 2 H+ + phosphate.
Identifier: GO:0004641
Parent terms: is a cyclo-ligase activity
Aspect: molecular function
Evidence codes: IBA biological aspect of ancestor; IEA electronic annotation; ISO sequence orthology; ISS sequence or structural similarity

Genes annotated directly (1):
- Gart (phosphoribosylglycinamide formyltransferase): enables, IEA; ISS; IBA; ISO; 4 more
